long-term synaptic depression
Xenopus tropicalis, Gene Ontology annotations

A process that modulates synaptic plasticity such that synapses are changed resulting in the decrease in the rate, or frequency of synaptic transmission at the synapse.

Identifier: GO:0060292
Synonyms: long term synaptic depression
Parent terms: is a regulation of synaptic plasticity; is a negative regulation of synaptic transmission
Aspect: biological process
Evidence codes: IBA biological aspect of ancestor

Genes annotated directly (2):
- slc24a1 (solute carrier family 24 member 1): involved in, IBA
- slc24a2 (solute carrier family 24 member 2): involved in, IBA
